CREB5 (cAMP responsive element binding protein 5)
Homo sapiens, ChEA3 tissue library, heart

Content: genes co-expressed with the factor in samples of this tissue

Co-expressed genes (300):
PPARGC1A, PLEKHG1, LRRFIP1, ZNF662, SORBS2, DAAM1, RAPGEF5, SGIP1, MICAL3, C3orf70, FCHSD2, LDLRAD4, RAPGEF2, ENPEP, STOX2, DRC8, DGKH, TRMT9B, FMNL3, LNX2, MEF2A, DPF3, RBM24, CARD8, PHLDB2,
RICTOR, DLG2, OPHN1, FAM124A, CNKSR3, NCKAP5, FRY, APOL4, RNF19A, MROH7, AKAP6, LCLAT1, AFAP1L1, DCLK2, ITSN2, ESRRG, DPY19L2, ZFP3, NR2C2, SOX7, TMEM71, ABHD18, LPP, SLK, TNNI3K,
KRABD2, LOXHD1, UBR1, STRN, PDE4D, DNAAF9, CLK4, JAK2, FAM81A, MGAT5, RNF115, PTPN21, NFIB, RNF144A, IL1RAPL1, SFMBT2, BMPR2, HECW2, SETDB2, TRAF6, ZNF248, RP11-119H12.4, ATE1, SFMBT1, MTUS1,
COL15A1, STK33, RASAL2, ZNF559, PAG1, FBXW7, ALS2, RP11-667M19.9, PDE8A, TUBE1, CACNA1C, NLRC3, TENT5A, S1PR1, ARPIN, RP11-455G16.1, ZNF333, PCDHB16, COL24A1, GLP1R, SMC5, MYOM1, AGO4, LATS1, GAS2L3,
CLEC2D, GARRE1, FILIP1, BCL6B, MPDZ, SCHIP1, USP28, DLC1, ANK2, ALPK3, COL21A1, ERC1, TBC1D8, KMT2E, ARHGEF7, GPAT3, CORIN, GAB1, CEP43, KIF21A, LNPEP, NFIA, CD47, ZNF704, POPDC1,
INPP4B, RNF150, IBA57, ZSCAN30, DPY19L2P1, RNPC3, C9orf72, PPP2R5C, SCN3B, SENP7, CLK1, COG5, DYRK1A, KLF12, ZEB2, ZNF562, VPS8, GARNL3, ABCC13, GPRIN3, CCDC83, GAS2, PPP1R3C, ZC3H11D, MXRA5,
ZMYM6, CPEB3, STRIP2, PDLIM5, SYCP2, CTD-2262B20.1, FBXL7, SPTBN1, HBEGF, EBF2, QKI, DDX60L, ARL11, MDM4, KBTBD2, ABI2, ZFYVE16, ARHGAP15, ICA1L, CDKL5, MFSD8, ZNF781, ABCC9, RHD, RP11-693N9.2,
TBC1D4, GPR52, LRRTM3, GUCY1A2, ATXN1, PHF10, FOLH1, PHC3, SAMD4A, EXOC6B, CNOT6L, CEP95, CEACAM1, MLLT10, EPM2AIP1, FSD1L, EMSY, TBX20, PRKAR1A, PEG3, KCNA4, OLFML2A, ARHGEF12, NKTR, MTRFR,
MARCHF6, NAPG, FUT1, OTUD1, RALGPS1, ZNF44, CALCRL, MITF, NPIPB4, FHIT, RP11-484D2.3, DPY19L1P1, RP11-415D17.1, RIPOR2, FRMD4B, BRD10, MTPAP, MYO18B, PCM1, PKDREJ, TDRD3, N4BP2L2, KATNAL1, IZUMO1, CEP83,
TUT4, ARMCX1, CPEB4, VPS36, YY1AP1, ITGA1, ITCH, THSD4, PURB, APOLD1, SLC27A6, TARS3, GTF2F2P1, RP11-849F2.7, COL6A6, CCDC102B, UBN2, ZNF780B, LRRC57, CRYBG3, MEP1B, DOP1A, ZC3H12C, DMD, DENND1B,
NRK, DENND5A, SOS2, PIK3R1, PIK3CA, DDX60, VEZF1, SCAF11, BCL11A, CACNB2, ZNF844, ZNF326, ZBTB43, MTUS2, PTPDC1, CCDC38, PSD3, LIN7A, TCF4, ZBTB25, STK3, SLC9C1, SLC25A40, PPP1R12B, ZNF407,
KTN1, HEATR5B, IGF1, NLGN1, TMEM170B, RPL7P49, ELF1, REL, CCDC144BP, ZNF26, C4BPB, PCDHB13, GTSF1, PHACTR1, ZNF233, MAP4K3, FCHO2, TLCD5, DRC3, MIDEAS, BTF3L4P4, USP4, JMJD1C, SSH2, L3MBTL4
